Exc L2 LINC00507 GLRA3, allen brain
Homo sapiens, Human Reference Atlas ASCT+B tables

Located in: Primary motor cortex
Organ: allen brain
References: Bakken, Trygve E et al. 2021. “Comparative Cellular Analysis of Motor Cortex in Human, Marmoset and Mouse.” Nature 598 (7879): 111–19. https://doi.org/10.1038/s41586-021-03465-8.; https://doi.org/10.1038/s41586-021-03465-8

Gene markers (3):
- SERPINE2 (serpin family E member 2)
- LOC101928278
- LINC01378 (long independently transcribed non-coding RNA 1378)
